# RP11-96C23.9

Organism: Homo sapiens
Source: miEAA, NPInter mature

microRNAs (1):
- hsa-miR-106a-3p
